Organism: Bos taurus
Source: Gene Ontology annotations
Aspect: molecular function
Evidence codes: IEA electronic annotation; ISS sequence or structural similarity

Genes annotated directly (3):
- TPP1 (tripeptidyl peptidase 1): enables, IEA; ISS
- PPT1 (palmitoyl-protein thioesterase 1): enables, IEA; ISS
- A0AAA9TIB6: enables, IEA

GO term: sulfatide binding
Binding to sulfatide, also known as 3-O-sulfogalactosylceramide, SM4, or sulfated galactocerebroside. Sulfatide is a class of sulfoglycolipid, which are glycolipids that contain a sulfate group.
Identifier: GO:0120146
Synonyms: 3-O-sulfogalactosylceramide binding; SM4 binding; sulfated galactocerebroside binding
Parent terms: is a glycolipid binding
